Syntaxin/epimorphin, conserved site
Homo sapiens, Harmonizome dataset InterPro Predicted Protein Domain Annotations

Link: https://www.ebi.ac.uk/interpro/entry/IPR006012
Set type: protein domain
Association: protein-protein domain associations by sequence similarity to domain signatures
Measurement: association by computational motif search

Genes (15):
- STX10 (syntaxin 10)
- STX11 (syntaxin 11)
- STX12 (syntaxin 12)
- STX16 (syntaxin 16)
- STX17 (syntaxin 17)
- STX18 (syntaxin 18)
- STX19 (syntaxin 19)
- STX1A (syntaxin 1A)
- STX1B (syntaxin 1B)
- STX2 (syntaxin 2)
- STX3 (syntaxin 3)
- STX4 (syntaxin 4)
- STX5 (syntaxin 5)
- STX6 (syntaxin 6)
- STX7 (syntaxin 7)
